cellular response to cell wall damage
Saccharomyces cerevisiae S288C, Gene Ontology annotations

Any process that results in a change in state or activity of a cell (in terms of movement, secretion, enzyme production, gene expression, etc.) as a result of cell wall damage. The process begins with detection of the damage and ends with a change in state or activity of the cell.

Identifier: GO:1990394
Parent terms: is a cellular response to stimulus
Aspect: biological process
Evidence codes: IGI genetic interaction; IMP mutant phenotype

Genes annotated directly (2):
- MRN1 (Mrn1p): involved in, IGI with SLT2, NAB6 PMID:36862555; IGI with BCK1, NAB6 PMID:36862555; IMP PMID:36862555
- NAB6 (Nab6p): involved in, IGI with SLT2, BCK1 PMID:36862555; IMP PMID:36862555
